Organism: Nakaseomyces glabratus CBS 138
Source: Gene Ontology annotations
Aspect: cellular component
Evidence codes: IEA electronic annotation

Genes annotated directly (1):
- CAGL0M05885g: part of, IEA

GO term: Las1 complex
A four subunit complex, that comprises all the necessary RNA processing enzymes (endonuclease, polynucleotide kinase, and exonuclease) to mediate 'cistronic rRNA transcript ITS2 (internal transcribed spacer) cleavage' (GO:0000448).
Identifier: GO:0090730
Parent terms: is a endoribonuclease complex; is a protein kinase complex; is a exoribonuclease complex; part of cytosol
